Organism: Homo sapiens
Source: ChEA3 tissue library, lung
Content: genes co-expressed with the factor in samples of this tissue

Co-expressed genes (300):
NAT14, TAF6L, ZNF865, ZNF787, NELFB, SCAF1, GIPC1, U2AF2, SLC2A4RG, KLF16, SMARCD1, SLC25A10, ANAPC2, CNOT3, ZNF768, ARFGAP1, FBXL19, ZNF282, PDF, TELO2, PRPF19, PCNX3, NR2F6, PLAC8L1, DDX54,
TRAF7, SCRIB, RABL6, CENPB, FAAP100, BTBD2, HSF1, TRIM28, REPIN1, PLCB3, SARS2, RAB35, PRR22, PTBP1, BAG6, UBQLN4, UBALD1, PTPA, ISOC2, RPS6KA4, DUS1L, GSTP1P1, VARS1, PPP1R14B, SART1,
ZNF598, GMEB2, POLD1, CCAR2, C8orf82, SELENOO, CANT1, TRMT61A, LSM14B, AGRN, GPAA1, AC079305.5, RP11-58A17.2, TCFL5, ZMYND19, DVL1, CAPN15, PES1, HNRNPM, ESRRA, GPS1, GAPDHP54, ZNF205, RPL8, MGAT4B,
ECI1, HNRNPA0, AHCY, PPP1R16A, TEDC2, MPND, MRPL12, FASTK, SOX12, TPD52L2, GANAB, PTGER1, SLC29A2, DCAF15, SENP3, ZCCHC3, FBRSL1, ZNF512B, MRGBP, TMEM201, HGS, MEN1, YTHDF1, AKT1S1, BOP1,
LRRC20, TPRN, POLRMT, SPINDOC, SSH3, HDGF, ALYREF, CBX8, GLI4, RP11-235E17.5, ZNF444, ZFTRAF1, SMARCB1, RP5-1053E7.2, RBM10, HNRNPL, RECQL4, CIZ1, TSPAN17, DYNC2I2, SNRPA, NACC1, ROM1, GJD3, SNX12,
AXIN1, PPP6R1, CHERP, ZBTB12, FIZ1, TMEM250, SLC4A2, ZNF628, RNF40, CPSF1, MAPK11, PATZ1, PELP1, TSSK5P, IFRD2, TCF3, HNRNPAB, ABHD16B, AP3D1, USP5, DLST, RFNG, MAN1B1, ATAD3A, QSOX2,
RING1, ATXN7L3, PPP1R26, STRN4, PYCR1, PHETA1, HNRNPUL2-BSCL2, TRAP1, OR1J1, RHOT2, LMTK3, RANGAP1, PPP5C, PRMT1, SRSF9, QARS, SLC52A2, ZNF777, CTXN1, SMYD5, ACTG1, ARHGDIA, SH3GLB2, MTA1, PIK3R2,
JPT2, PFDN6, GNB2, CLUH, FBRS, PPP2R1A, LRRC45, NIPSNAP1, HIRA, EDC4, RPUSD1, SF3A2, MED25, RAI1, DAGLA, TAF15, ENTPD6, CHMP1A, GCN1, SAMD1, FSCN1, CORO1B, RPLP0, PRRC2A, EEF1G,
SGTA, KRT7, KLHL17, GTF2H4, PTMS, EIF5A, TMEM259, TMEM54, LASP1, AP2A1, CEP131, PKP3, SF1, CHMP4B, DBNDD1, BCL2L12, CTU2, TMEM184B, RPL27, IER5L, BCL9L, KRTAP10-5, URM1, TRIP6, TTLL12,
RPL28, CCT7, CPSF4, TARBP2, PRR12, MEX3D, UBXN6, WIZ, NPDC1, FGFRL1, ERCC3, CEP170B, EPS8L2, ERF, SLC25A22, KIFC2, FBL, SSRP1, SNX8, LTBP3, MLLT1, KAT2A, SACK1H, MYPOP, EMD,
MLST8, PTDSS2, RAC3, SYMPK, PIGQ, TBL3, KLC2, LMNB2, ZNF653, TEX261, APEX1, ARHGEF18, ZNF358, EEF1A2, CHPF, RHBDL1, NOP9, RAVER1, PTOV1, MLF2, AJUBA, TK1, LONP1, ENTR1, APH1A,
GAR1, DVL2, SIRT6, MACROD1, COASY, MUS81, ANKS6, UBFD1, CPTP, CDC42EP1, IRAK1, GPRIN1, RCCD1, SLC33A2, KRT18, TRAF4, ADAM15, KMT5C, ZBTB22, FBXL6, RNF44, ZNF446, ACTN4, MAZ, EIF4H

Transcription factor: ZNF784 (zinc finger protein 784)
